Gene set: Alopecia areata
Species: Homo sapiens
Database: Enrichr library Jensen DISEASES
Set type: genes associated with a disease
Resource: http://diseases.jensenlab.org/

Genes (56):
HLA-DQB2, TSBP1, ICOS, HLA-DQB1, PRRC2A, BLTP1, NOTCH4, PTPN2, C2, PRDX5, CCDC88B, RAB5B, ADAD1, BAD, RASAL2, IL2RA, HLA-DQA1, BAG6, IER3, C6orf15, ERBB3, LY6G6C, SLC44A4, SUOX, IKZF4,
HLA-DOB, ULBP3, CTLA4, PFKFB3, STX17, CFB, IL21, CAMTA1, RPS6KA4, IL13, WHR1, MPIG6B, MICA, TNXB, IL2, RAET1L, AGER, HSPA1L, DDR1, RPS26, EHMT2, SKIC2, HLA-DRA, MSH5, HLA-DQA2,
APOM, ATF6B, MUCL3, BTNL2, TAP2, VWA7
